Organism: Caenorhabditis elegans
Source: Gene Ontology annotations
Aspect: biological process
Evidence codes: IMP mutant phenotype

Genes annotated directly (3):
- syp-2 (Biogenesis of lysosome-related organelles complex 1 subunit 1): involved in, IMP PMID:12967565
- rmif-2 (RecQ-mediated genome instability protein 2 homolog): involved in, IMP PMID:34252074
- rmh-1 (RecQ-mediated genome instability protein 1 homolog): involved in, IMP PMID:27011106

GO term: positive regulation of reciprocal meiotic recombination
Any process that increases the frequency, rate or extent of recombination during meiosis. Reciprocal meiotic recombination is the cell cycle process in which double strand breaks are formed and repaired through a double Holliday junction intermediate.
Identifier: GO:0010845
Parent terms: is a regulation of reciprocal meiotic recombination; is a positive regulation of meiotic nuclear division; is a positive regulation of DNA recombination
Regulates: positively regulates reciprocal meiotic recombination
